Disease: renal hypertension
Species: Xenopus laevis
Database: Alliance of Genome Resources disease annotations
Description: Persistent high BLOOD PRESSURE due to KIDNEY DISEASES, such as those involving the renal parenchyma, the renal vasculature, or tumors that secrete RENIN.
Identifier: DOID:1073
Parent terms: is a secondary hypertension; is a kidney disease
Child terms with annotated genes: benign hypertensive renal disease (2); nephrosclerosis (7); renovascular hypertension (4)
Evidence codes: IEA electronic annotation

Associated genes (9):
- cyp2c8.2.L (cytochrome P450, family 2, subfamily C, polypeptide 8, gene 2 L homeolog): implicated via orthology, IEA based on CYP2C8 (Hsa)
- cyp2c8.L (cytochrome P450, family 2, subfamily C, polypeptide 8, gene 1 L homeolog): implicated via orthology, IEA based on CYP2C8 (Hsa)
- cyp2c8.S (cytochrome P450, family 2, subfamily C, polypeptide 8, gene 1 S homeolog): implicated via orthology, IEA based on CYP2C8 (Hsa)
- cyp2j2.L (cytochrome P450 family 2 subfamily J member 2 L homeolog): implicated via orthology, IEA based on CYP2J2 (Hsa)
- hspa8.L (heat shock protein family A (Hsp70) member 8 L homeolog): implicated via orthology, IEA based on HSPA8 (Hsa)
- nppa.L (natriuretic peptide A L homeolog): implicated via orthology, IEA based on NPPA (Hsa)
- nppa.S (natriuretic peptide A S homeolog): implicated via orthology, IEA based on NPPA (Hsa)
- nppb.L (natriuretic peptide B L homeolog): marker via orthology, IEA based on NPPB (Hsa)
- nppb.S (natriuretic peptide B S homeolog): marker via orthology, IEA based on NPPB (Hsa)

Further genes annotated to more specific terms (13):
- ace.L (angiotensin I converting enzyme L homeolog)
- ace2.L (angiotensin converting enzyme 2 L homeolog)
- ace2.S (angiotensin converting enzyme 2 S homeolog)
- adm.L (adrenomedullin L homeolog)
- adm.S (adrenomedullin S homeolog)
- adrb1.L (adrenoceptor beta 1 L homeolog)
- adrb1.S (adrenoceptor beta 1 S homeolog)
- havcr1.L (hepatitis A virus cellular receptor 1 L homeolog)
- map3k7.L (mitogen-activated protein kinase kinase kinase 7 L homeolog)
- map3k7.S (mitogen-activated protein kinase kinase kinase 7 S homeolog)
- mthfr.L (methylenetetrahydrofolate reductase (NAD(P)H) L homeolog)
- mthfr.S (methylenetetrahydrofolate reductase (NAD(P)H) S homeolog)
- ren.S (renin S homeolog)
